Organism: Xenopus laevis
Source: Gene Ontology annotations
Aspect: biological process
Evidence codes: IEA electronic annotation

Genes annotated directly (2):
- ripk2.L (receptor interacting serine/threonine kinase 2 L homeolog): acts upstream of or within, IEA
- ripk2.S (receptor interacting serine/threonine kinase 2 S homeolog): acts upstream of or within, IEA

GO term: cell surface toll-like receptor signaling pathway
The series of molecular signals initiated by a ligand binding to a cell surface pattern recognition receptor (PRR) of the toll-like family.
Identifier: GO:0140895
Synonyms: cell surface TLR signaling pathway
Parent terms: is a cell surface pattern recognition receptor signaling pathway
